Hyperphenylalaninemia Due to DHPR-Deficiency
Rattus norvegicus, PathWhiz, Enrichment Map gene sets

Identifier: PW000465
Note: members projected from human orthologs

Genes (8):
Cbr1, Gchfr, Dhfr, Pts, Gch1, Akr1b1, Qdpr, Spr
